Set: fascia adherens
Species: Homo sapiens
Database: Harmonizome dataset COMPARTMENTS Curated Protein Localization Evidence Scores
Description: A cell-cell adherens junction that contains the transmembrane protein N-cadherin, which interacts with identical molecules from neighboring cells to form a tight mechanical intercellular link; forms a large portion of the intercalated disc, the structure at which myofibrils terminate in cardiomyocytes. (Gene Ontology, GO_0005916)
Set type: cellular component
Association: protein-cellular component associations by integrating evidence from manual literature curation
Measurement: association by literature curation

Genes (13):
- CTNNA3 (catenin alpha 3)
- NRAP (nebulin related anchoring protein)
- JUP (junction plakoglobin)
- CTNNB1 (catenin beta 1)
- GJA1 (gap junction protein alpha 1)
- VCL (vinculin)
- TLN2 (talin 2)
- ACTN1 (actinin alpha 1)
- CDH2 (cadherin 2)
- DES (desmin)
- DSP (desmoplakin)
- XIRP1 (xin actin binding repeat containing 1)
- SPTAN1 (spectrin alpha, non-erythrocytic 1)
